regulation of sodium ion transport
Sus scrofa, Gene Ontology annotations

Any process that modulates the frequency, rate or extent of the directed movement of sodium ions (Na+) into, out of or within a cell, or between cells, by means of some agent such as a transporter or pore.

Identifier: GO:0002028
Synonyms: regulation of Na+ transport; regulation of sodium transport
Parent terms: is a regulation of metal ion transport
Regulates: regulates sodium ion transport
Child terms with annotated genes: positive regulation of sodium ion transport (10); negative regulation of sodium ion transport (9); regulation of sodium ion transmembrane transport (16)
Aspect: biological process
Evidence codes: IBA biological aspect of ancestor; IEA electronic annotation; ISS sequence or structural similarity

Genes annotated directly (4):
- ATP1A1 (ATPase Na+/K+ transporting subunit alpha 1): involved in, ISS
- PER1 (period circadian regulator 1): involved in, IEA
- SCN1B (sodium voltage-gated channel beta subunit 1): involved in, IEA
- YWHAH (tyrosine 3-monooxygenase/tryptophan 5-monooxygenase activation protein eta): involved in, IEA

Genes annotated directly: involved in, IBA; IEA (4):
- NKAIN1 (sodium/potassium transporting ATPase interacting 1)
- NKAIN2 (sodium/potassium transporting ATPase interacting 2)
- NKAIN3 (sodium/potassium transporting ATPase interacting 3)
- NKAIN4 (sodium/potassium transporting ATPase interacting 4)

Further genes annotated to more specific terms (23):
- ATP1B1 (ATPase Na+/K+ transporting subunit beta 1)
- WNK3 (WNK lysine deficient protein kinase 3)
- ATP1B2 (ATPase Na+/K+ transporting subunit beta 2)
- SCN2B (sodium voltage-gated channel beta subunit 2)
- PCSK9 (proprotein convertase subtilisin/kexin type 9)
- COMMD1 (copper metabolism domain containing 1)
- BPIFA1 (BPI fold containing family A member 1)
- WNK1 (WNK lysine deficient protein kinase 1)
- FXYD1 (FXYD domain containing ion transport regulator 1)
- FXYD3 (FXYD domain containing ion transport regulator 3)
- WNK4 (WNK lysine deficient protein kinase 4)
- WNK2 (WNK lysine deficient protein kinase 2)
- NEDD4L (NEDD4 like E3 ubiquitin protein ligase)
- SCN3B (sodium voltage-gated channel beta subunit 3)
- PRSS8 (serine protease 8)
- TRPV4 (transient receptor potential cation channel subfamily V member 4)
- PTPN3 (protein tyrosine phosphatase non-receptor type 3)
- A0A5G2QQF7
- NEDD4 (NEDD4 E3 ubiquitin protein ligase)
- CAV3 (caveolin 3)
- OSR1 (odd-skipped related transcription factor 1)
- CDK5RAP1 (CDK5 regulatory subunit associated protein 1)
- RANGRF (RAN guanine nucleotide release factor)
